Plasmacytoid dendritic cell(pDC), Skin, Melanoma
Homo sapiens, CellMarker 2.0

Cell Ontology: CL:0000784
Papers: Functional heterogeneity of lymphocytic patterns in primary melanoma dissected through single-cell multiplexing. eLife 2020 (PMID 32057296)
Tissue: Skin
Condition: Melanoma

Marker genes (1):
- IL3RA (interleukin 3 receptor subunit alpha): reported as CD123; experiment (PMID 32057296)
